Organism: Homo sapiens
Source: miEAA, GO Annotations indirect mature

microRNAs (407):
hsa-miR-4311, hsa-miR-2355-5p, hsa-miR-200b-5p, hsa-miR-5000-5p, hsa-miR-3189-5p, hsa-let-7c-5p, hsa-miR-646, hsa-miR-519d-3p, hsa-miR-548s, hsa-miR-6505-3p, hsa-miR-4310, hsa-miR-19a-5p, hsa-miR-2115-3p, hsa-miR-93-5p, hsa-miR-544a, hsa-miR-4709-3p, hsa-miR-4284, hsa-miR-7151-3p, hsa-miR-548av-5p, hsa-miR-4718, hsa-miR-548f-3p, hsa-miR-6731-5p, hsa-miR-193a-5p, hsa-miR-3133, hsa-miR-27b-3p,
hsa-miR-4272, hsa-miR-218-5p, hsa-miR-100-5p, hsa-miR-365b-3p, hsa-miR-6824-5p, hsa-miR-550a-3-5p, hsa-miR-24-3p, hsa-miR-1-5p, hsa-miR-320a-3p, hsa-miR-3199, hsa-miR-190a-3p, hsa-miR-548ah-3p, hsa-miR-6879-3p, hsa-miR-3156-5p, hsa-miR-606, hsa-miR-4433a-5p, hsa-miR-607, hsa-miR-1270, hsa-miR-544b, hsa-miR-548j-3p, hsa-miR-497-5p, hsa-let-7e-5p, hsa-miR-1271-3p, hsa-miR-1260b, hsa-miR-1224-3p,
hsa-miR-8054, hsa-let-7g-5p, hsa-miR-17-5p, hsa-miR-3609, hsa-miR-4273, hsa-miR-204-5p, hsa-miR-6860, hsa-miR-1538, hsa-miR-6793-3p, hsa-miR-514b-5p, hsa-miR-5090, hsa-miR-2053, hsa-miR-548az-5p, hsa-miR-4255, hsa-miR-107, hsa-miR-4524b-5p, hsa-miR-7151-5p, hsa-miR-19b-3p, hsa-miR-5010-3p, hsa-miR-3187-5p, hsa-miR-378j, hsa-miR-7156-5p, hsa-miR-340-5p, hsa-miR-6504-3p, hsa-miR-125a-3p,
hsa-miR-4727-5p, hsa-miR-142-5p, hsa-miR-642b-5p, hsa-miR-526b-3p, hsa-let-7d-5p, hsa-miR-6820-3p, hsa-miR-548o-3p, hsa-miR-8080, hsa-miR-7160-3p, hsa-miR-221-3p, hsa-miR-6839-5p, hsa-miR-517-5p, hsa-miR-8485, hsa-miR-6499-3p, hsa-miR-6865-3p, hsa-let-7f-5p, hsa-miR-92a-3p, hsa-miR-30a-3p, hsa-miR-4733-5p, hsa-miR-4747-5p, hsa-miR-708-3p, hsa-miR-345-3p, hsa-miR-2682-3p, hsa-miR-6802-3p, hsa-miR-548aq-3p,
hsa-miR-18a-5p, hsa-miR-22-5p, hsa-miR-20b-5p, hsa-miR-4641, hsa-miR-5692c, hsa-miR-130b-3p, hsa-miR-1229-3p, hsa-miR-615-3p, hsa-miR-548aj-3p, hsa-miR-892b, hsa-miR-548ah-5p, hsa-miR-365b-5p, hsa-miR-491-5p, hsa-miR-197-3p, hsa-miR-376c-3p, hsa-miR-196a-5p, hsa-miR-548t-5p, hsa-miR-6849-3p, hsa-miR-421, hsa-miR-3692-5p, hsa-miR-4436b-3p, hsa-miR-374a-5p, hsa-let-7c-3p, hsa-miR-3926, hsa-miR-139-3p,
hsa-miR-6828-3p, hsa-miR-3620-3p, hsa-miR-208b-3p, hsa-miR-6798-3p, hsa-miR-4786-5p, hsa-miR-3924, hsa-miR-143-5p, hsa-miR-6069, hsa-miR-140-5p, hsa-miR-7853-5p, hsa-miR-1266-3p, hsa-miR-15b-5p, hsa-miR-548k, hsa-miR-4278, hsa-miR-4709-5p, hsa-miR-583, hsa-miR-1251-5p, hsa-miR-660-5p, hsa-miR-7162-3p, hsa-miR-6885-3p, hsa-miR-5692b, hsa-miR-5001-3p, hsa-miR-877-5p, hsa-miR-4477a, hsa-miR-5591-3p,
hsa-miR-378g, hsa-miR-3927-3p, hsa-miR-1285-3p, hsa-miR-6075, hsa-miR-576-3p, hsa-miR-505-3p, hsa-miR-99b-5p, hsa-miR-4786-3p, hsa-miR-124-5p, hsa-miR-103a-3p, hsa-miR-590-3p, hsa-miR-3529-3p, hsa-miR-6514-3p, hsa-miR-98-5p, hsa-miR-18a-3p, hsa-miR-548e-3p, hsa-miR-4458, hsa-miR-548am-3p, hsa-miR-15a-5p, hsa-miR-505-5p, hsa-miR-1972, hsa-miR-3185, hsa-miR-4755-5p, hsa-miR-301a-3p, hsa-miR-5699-5p,
hsa-miR-30e-3p, hsa-miR-577, hsa-miR-552-5p, hsa-miR-3139, hsa-miR-2116-5p, hsa-miR-191-5p, hsa-miR-580-3p, hsa-miR-551b-5p, hsa-miR-4533, hsa-miR-6814-5p, hsa-miR-1298-3p, hsa-let-7a-5p, hsa-miR-106b-5p, hsa-miR-3606-5p, hsa-miR-548ar-3p, hsa-miR-4639-5p, hsa-miR-137-3p, hsa-miR-4474-3p, hsa-miR-4511, hsa-miR-302a-5p, hsa-miR-6071, hsa-let-7b-5p, hsa-miR-6794-5p, hsa-miR-4745-3p, hsa-miR-4794,
hsa-let-7i-5p, hsa-miR-744-5p, hsa-miR-595, hsa-miR-21-5p, hsa-miR-7850-5p, hsa-miR-5196-5p, hsa-miR-8087, hsa-miR-6805-5p, hsa-miR-211-5p, hsa-miR-4486, hsa-miR-767-3p, hsa-miR-4725-5p, hsa-miR-3668, hsa-miR-7-1-3p, hsa-miR-4999-5p, hsa-miR-136-3p, hsa-miR-4496, hsa-miR-133a-5p, hsa-miR-20a-5p, hsa-miR-4500, hsa-miR-208a-3p, hsa-miR-455-3p, hsa-miR-548n, hsa-miR-5693, hsa-miR-5191,
hsa-miR-5583-3p, hsa-miR-183-3p, hsa-miR-548p, hsa-miR-589-3p, hsa-miR-484, hsa-miR-4282, hsa-miR-495-3p, hsa-miR-5582-3p, hsa-miR-6811-3p, hsa-miR-214-5p, hsa-miR-30d-3p, hsa-miR-7158-3p, hsa-miR-4650-5p, hsa-miR-944, hsa-miR-627-3p, hsa-miR-4773, hsa-miR-6732-5p, hsa-miR-149-5p, hsa-miR-424-5p, hsa-miR-5688, hsa-miR-4446-5p, hsa-miR-374a-3p, hsa-miR-8063, hsa-miR-365a-3p, hsa-miR-6783-5p,
hsa-miR-1537-5p, hsa-miR-4422, hsa-miR-548e-5p, hsa-miR-6738-3p, hsa-miR-921, hsa-miR-101-3p, hsa-miR-361-5p, hsa-miR-9-5p, hsa-miR-3190-5p, hsa-miR-764, hsa-miR-3164, hsa-miR-3152-3p, hsa-miR-139-5p, hsa-miR-365a-5p, hsa-miR-7-2-3p, hsa-miR-6775-5p, hsa-miR-3664-3p, hsa-miR-4524a-5p, hsa-miR-6503-3p, hsa-miR-548a-3p, hsa-miR-1276, hsa-miR-6715b-3p, hsa-miR-6739-3p, hsa-miR-4796-3p, hsa-miR-3065-5p,
hsa-miR-570-3p, hsa-miR-4763-5p, hsa-miR-539-3p, hsa-miR-630, hsa-miR-4699-5p, hsa-miR-6832-3p, hsa-miR-4774-5p, hsa-miR-4531, hsa-miR-1913, hsa-miR-33b-3p, hsa-miR-503-5p, hsa-miR-625-5p, hsa-miR-20a-3p, hsa-miR-4700-3p, hsa-miR-106a-5p, hsa-miR-4677-5p, hsa-miR-5706, hsa-miR-1244, hsa-miR-5011-5p, hsa-miR-96-5p, hsa-miR-620, hsa-miR-891a-3p, hsa-miR-6877-3p, hsa-miR-6838-5p, hsa-miR-548c-3p,
hsa-miR-8085, hsa-miR-6131, hsa-miR-6735-5p, hsa-miR-6747-3p, hsa-miR-519e-3p, hsa-miR-5697, hsa-miR-1267, hsa-miR-224-5p, hsa-miR-6819-3p, hsa-miR-19b-2-5p, hsa-miR-4703-3p, hsa-miR-585-5p, hsa-miR-2681-5p, hsa-miR-5189-5p, hsa-miR-623, hsa-miR-6513-3p, hsa-miR-5195-5p, hsa-miR-6781-3p, hsa-miR-2113, hsa-miR-4716-3p, hsa-miR-4524a-3p, hsa-miR-6831-5p, hsa-miR-3935, hsa-miR-4632-5p, hsa-miR-4789-3p,
hsa-miR-4698, hsa-miR-664a-5p, hsa-miR-324-3p, hsa-miR-617, hsa-miR-200a-5p, hsa-miR-3148, hsa-miR-335-5p, hsa-miR-4724-5p, hsa-miR-3157-5p, hsa-miR-8052, hsa-miR-3688-5p, hsa-miR-1298-5p, hsa-miR-1266-5p, hsa-miR-19a-3p, hsa-miR-6879-5p, hsa-miR-331-3p, hsa-miR-196b-5p, hsa-miR-3942-3p, hsa-miR-6515-3p, hsa-miR-513c-5p, hsa-miR-4433b-5p, hsa-miR-5681b, hsa-miR-7108-5p, hsa-miR-1-3p, hsa-miR-4782-5p,
hsa-miR-129-5p, hsa-miR-6835-3p, hsa-miR-4781-3p, hsa-miR-34a-5p, hsa-miR-16-5p, hsa-miR-95-5p, hsa-miR-342-3p, hsa-miR-369-3p, hsa-miR-7843-5p, hsa-miR-655-3p, hsa-miR-548x-3p, hsa-miR-1296-5p, hsa-miR-4518, hsa-miR-138-5p, hsa-miR-5006-3p, hsa-miR-7157-5p, hsa-miR-612, hsa-miR-3159, hsa-miR-374b-5p, hsa-miR-539-5p, hsa-miR-548az-3p, hsa-miR-708-5p, hsa-miR-4524b-3p, hsa-miR-367-5p, hsa-miR-889-3p,
hsa-miR-4517, hsa-miR-140-3p, hsa-miR-30c-5p, hsa-miR-374c-5p, hsa-miR-4539, hsa-miR-6081, hsa-miR-3658, hsa-miR-7843-3p, hsa-miR-202-3p, hsa-miR-378a-3p, hsa-miR-499a-5p, hsa-miR-515-3p, hsa-miR-186-5p, hsa-miR-548ae-3p, hsa-miR-877-3p, hsa-miR-28-5p, hsa-miR-4432, hsa-miR-1207-3p, hsa-miR-548g-3p, hsa-miR-649, hsa-miR-124-3p, hsa-miR-485-3p, hsa-miR-4758-3p, hsa-miR-195-5p, hsa-miR-7852-3p,
hsa-miR-550a-5p, hsa-miR-6869-5p, hsa-miR-555, hsa-miR-1323, hsa-miR-19b-1-5p, hsa-miR-511-3p, hsa-miR-7159-5p

microRNA set: N6-methyladenosine-containing RNA binding (GO:1990247)
